# growth auxotrophic for histidine or lysine

Organism: Schizosaccharomyces pombe
Source: PomBase single-locus phenotype annotations

Auxotrophy in which a cell requires histidine or lysine in the medium for vegetative cell growth.

Genes whose perturbation gives this phenotype (1):
- gpd2 (glycerol-3-phosphate dehydrogenase Gpd2): gpd2delta (deletion, cell growth assay) PMID:8704325

Identifier: FYPO:0003816
Synonyms: growth auxotrophic for histidine or lysine during vegetative growth; growth auxotrophic for lysine or histidine; histidine or lysine auxotrophy
Parent terms: is a auxotrophy
